Organism: Homo sapiens
Source: Enrichr library Rare Diseases GeneRIF ARCHS4 Predictions
Set type: genes associated with a disease
Resource: https://www.ncbi.nlm.nih.gov/gene/about-generif

Genes (200):
TLR8, TYROBP, NUCB1, SBNO2, SLC25A47, SIRPA, PILRA, LILRB3, CFHR5, TOM1, SDS, ARG1, CYP2D6, APOC4-APOC2, SAA4, PLG, UGT2B4, CFHR4, APOC1, MAT1A, GAA, PRKCD, CYP2C8, F11, F2,
KNG1, ITIH1, PFKFB3, APOBR, TMBIM1, APOA5, SQOR, DPYS, MAPKAPK2, BCL3, LRG1, ITGAX, LYN, EHD1, SLC22A7, CEBPB, C3AR1, FGB, PIK3R5, TNFAIP2, HSD17B6, AQP9, NFKB2, EFHD2, APOC2,
IL13RA1, DHX58, GRN, AGXT, CTSS, THEMIS2, GJB1, OGFR, SERPINF2, CTSZ, BAAT, LILRB2, RP5-966M1.6, ACSM5, IFNGR2, AP5B1, FGA, CFHR2, CXCL16, PIK3AP1, IL6R, C5AR1, RP4-608O15.3, ABCB4, FCGRT,
UGT2B10, GPR84, MYO9B, AKR1C4, C3, HP, EMILIN2, TRIM25, OSCAR, C6, TNFRSF1B, CD302, VNN1, SELENOP, VASP, GYS2, CYP4F3, CYP4A11, AFM, FTCD, NINJ1, CCR1, SLC15A3, F9, GBP2,
HAO2, C1QC, SLC22A1, CFB, CD4, SLCO1B1, HPR, PLAUR, IGF2R, FURIN, C8B, ACSL1, SERPINA4, ICAM1, F5, SERPINA1, MBL2, MTND4P20, ALB, AMBP, NPL, ASGR2, PSAP, CPB2, PROC,
LILRB4, MAN2B1, TDO2, ITIH4, APCS, CYP8B1, SIGLEC9, INHBC, VTN, STX11, C3P1, STAT6, TLR2, UGT1A4, HAO1, ANGPTL3, CCR5, FMO3, CD14, ANG, CD68, C1RL, FGL1, TMEM127, RXRA,
CYP2C9, ITIH3, OTC, F13B, STK40, C4A, SLC43A2, GLYCTK, NCF2, ADH1A, ORM2, APOH, C8A, ADH6, MGAT1, LITAF, H6PD, UGT2B7, UNC93B1, AOX1, F7, CTSH, SPI1, HGD, NOD2,
C2, PON1, ZC3H12A, CHST15, HCK, HPX, ORM1, CYP2E1, PAH, SERPINC1, ABCG8, HPD, TYMP, TNFRSF14, C4BPA, TNIP1, CYP27A1, TCIRG1, AMPD3, SIGLEC1, RNF19B, SLC2A2, ARAP1, PLEKHO2, NADK

Set: Meningococcal infection
